Organism: Aspergillus nidulans FGSC A4
Source: Gene Ontology annotations
Aspect: molecular function
Evidence codes: IBA biological aspect of ancestor; IEA electronic annotation

Genes annotated directly (4):
- ANIA_03033 (DNA primase subunit PRI1): enables, IBA; IEA
- ANIA_01447: contributes to, IEA
- ANIA_07609: enables, IBA; IEA
- ANIA_00260 (DNA primase subunit PRI2): contributes to, IEA

Genes annotated directly: contributes to, IBA | enables, IEA (8):
ANIA_02747 ANIA_11406 ANIA_06252 ANIA_00321 ANIA_09120 ANIA_11183 ANIA_04219 ANIA_04269

Genes annotated directly: contributes to, IBA; IEA | enables, IEA (8):
ANIA_10970, ANIA_06558, ANIA_00809, ANIA_10316, ANIA_00752, ANIA_02415, ANIA_03933, ANIA_00192

GO term: DNA-directed RNA polymerase activity
Catalysis of the reaction: nucleoside triphosphate + RNA(n) = diphosphate + RNA(n+1). Utilizes a DNA template, i.e. the catalysis of DNA-template-directed extension of the 3'-end of an RNA strand by one nucleotide at a time. Can initiate a chain 'de novo'.
Identifier: GO:0003899
Parent terms: is a 5'-3' RNA polymerase activity
